Organism: Homo sapiens
Source: miEAA, NPInter mature

microRNAs (6):
- hsa-miR-96-5p
- hsa-miR-218-1-3p
- hsa-miR-182-3p
- hsa-miR-331-3p
- hsa-miR-1271-3p
- hsa-miR-299-3p

microRNA set: NONHSAG021721
